Organism: Mus musculus
Source: Alliance of Genome Resources curated wild-type expression
Aspect: anatomical structure

Genes expressed here (1):
- Cited1 (Cbp/p300-interacting transactivator with Glu/Asp-rich carboxy-terminal domain 1): (TS28, RNA in situ) PMID:17047318; (TS27, RNA in situ) PMID:17047318

Structure: parvicellular reticular nucleus
Identifier: EMAPA:38151
Parent terms: part of lateral medullary reticular formation
